Transcription factor: NFE2 (nuclear factor, erythroid 2)
Species: Homo sapiens
Database: ChEA3 tissue library, prostate
Content: genes co-expressed with the factor in samples of this tissue

Co-expressed genes (300):
SYT12, SFTA3, SLC6A6, CTSA, EDIL3, ALDH3B1, RAB31, EPDR1, GLS, CT83, GRAMD1B, KCNQ3, SLC25A21, CTSL, LPCAT1, CACNG6, NKX2-4, LMO3, HEATR5A, NQO1, KCNK15, CD99L2, RP3-407E4.4, PNMA2, NKX2-1,
MFF, KLHDC2, ARL14EPL, RP11-100G15.7, NAPSA, WFDC10B, HORMAD2, TMX1, CYP2S1, EMID1, SBK3, PTGES, FRMD5, DPY19L1, PROS1, PDE4A, TRNP1, TMEM215, SNX6, COCH, BARHL2, S1PR4, OSMR, YWHAEP7, MGAT5B,
C11orf86, CTBP2P4, SHC1, SMOX, ARRB2, RP11-187C18.4, RPL36AP15, IGFBPL1, MEGF9, KIRREL2, USP44, SHISAL1, PLPPR3, CPVL, NNMT, UCHL1, MBIP, CERCAM, MPPE1, NIFKP8, LHFPL4, PITX3, MELTF, IL27RA, CABYR,
ANKRD29, ADAMTS15, PIP5KL1, TBC1D3P1, LHX1, CLPSL2, ABCC3, TRIM16L, IGDCC4, PRTFDC1, B4GALNT1, ZNF280A, GCLC, PITPNM2, MTRR, SHISA7, CDRT15P14, CHMP1B, LRFN4, CD79A, SNTB1, CNTNAP1, PEPD, SEMA4B, SGCE,
VWA7, KIRREL1, ARHGAP5, ATP10A, TXNRD1, DLX4, PSAP, ADD2, CYCSP6, PRKCG, CTSLP1, TPGS2, FHOD1, BMI1, PSMA6, PSORS1C2, CHST15, BCAT1, CTD-2319I12.3, SFTPB, SNRPCP1, XXBAC-B444P24.10, BRDT, TGM2, SLC39A1,
PYGL, AKR1E2, HOXB9, P2RY6, SH3KBP1, AFAP1, MEIS3P1, MYO3A, HMGB3, SLC46A3, KRT3, ICAM1, LPGAT1, RPSAP71, CHCT1, PTTG1IP, RNF212, CFL2, AGPAT2, SCFD1, CEBPE, TAS2R2, PALM2AKAP2, ADORA1, RFLNB,
PTCHD3P3, RP11-435I10.3, RP11-297K7.1, RP11-535M15.2, SFTPC, SRXN1, CRIM1, HABP4, MTND4P12, ITGB2, G6PD, PLAAT1, AKR1B1, AXL, NCSTN, WFDC13, PCDHA2, NUDT5, PRSS57, EPX, HMG20A, CABLES1, MMP17, CLC, LRRC20,
RAB34, PLEKHG4, TNFRSF1A, RPL31P11, CSF1, SPTSSA, ZIC1, CAPN2, GKN1, ARPC1B, AZU1, PRSS33, GRN, CH17-262O2.1, MGAT2, PRTN3, AC007325.2, CCN5, WSCD1, HNRNPUL1, MTCL1, HOXA3, CTSG, MPO, ELANE,
CDC37P1, SLC9A5, AHSP, CPNE2, RHOF, SOST, COMMD3, CCDC187, HBD, SLC22A31, CCDC63, MMP8, PRG2, UGCG, LLGL1, ANKRD13A, KDELR3, PRG3, MAP4K5, RAB15, AIFM2, CHRNB1, IFITM5, MS4A3, METTL4,
KIFC3, MYBL1, CTBP2P6, IFI27L1, CHAD, FMNL1, CDKN2A, LGSN, ABCG4, HTATIP2, KIF26A, DIPK1C, LIPA, ANKRD33B, NXN, DOK5, ANKS6, HHIPL2, NCEH1, FOXE1, SHKBP1, BTG4, YY1, DNAAF2, L3HYPDH,
HOXC10, KLRF1, VAT1, PDE4DIPP1, DDX43, PRORP, PPP2R3C, APP, SP7, CPM, MYEOV, MFSD12, TCF3, RP11-54D18.2, SNX21, TMEFF1, ALAS2, LY6K, LY6E, RPRD1A, NPC1, VAPA, PCDHA6, UNC93B1, STX2,
MYL4, AIFM3, EFHD2, CH17-8C20.5, CCNHP1, HBM, OR2K2, AKR1C3, CRKL, RP1-186E20.1, CCDC71L, GPSM2, PHOSPHO1, HBA2, MEIS3P2, CCDC88A, MDFIC, HBA1, CALB2, PIP4K2A, ATP6V1E1, RPS29, RPLP0P1, CTDNEP1, BID
